# circadian regulation of gene expression

Organism: Danio rerio
Source: FishEnrichr library Phenotype GeneRIF Predicted zscore
Set type: genes predicted for the term from their co-expression with genes already linked to it

Genes (33):
- lurap1 (leucine rich adaptor protein 1)
- msi2b (musashi RNA-binding protein 2b)
- pcdh15a (protocadherin-related 15a)
- tgfb1a (transforming growth factor, beta 1a)
- ldb2a (LIM domain binding 2a)
- hsp90aa1.2 (heat shock protein 90 alpha family class A member 1, tandem duplicate 2)
- guca1c (guanylate cyclase activator 1C)
- fosl2 (FOS like 2, AP-1 transcription factor subunit)
- hsp70.3 (heat shock cognate 70-kd protein, tandem duplicate 3)
- camk1gb (calcium/calmodulin dependent protein kinase IGb)
- avpr1ab (arginine vasopressin receptor 1Ab)
- reep6 (receptor accessory protein 6)
- prnpa (prion protein a (Kanno blood group))
- npas4a (neuronal PAS domain protein 4a)
- bhlhe40 (basic helix-loop-helix family, member e40)
- egfra (epidermal growth factor receptor a (erythroblastic leukemia viral (v-erb-b) oncogene homolog, avian))
- ndrg1b (N-myc downstream regulated 1b)
- gcgrb (glucagon receptor b)
- chrna6 (cholinergic receptor, nicotinic, alpha 6)
- sim1a (SIM bHLH transcription factor 1a)
- nsfa (N-ethylmaleimide-sensitive factor a)
- opn1sw2 (opsin 1 (cone pigments), short-wave-sensitive 2)
- gatd3l (glutamine amidotransferase class 1 domain containing 3, like)
- ip6k2a (inositol hexakisphosphate kinase 2a)
- adarb1a (adenosine deaminase RNA specific B1a)
- mul2 (mitochondrial E3 ubiquitin protein ligase 2)
- guca1ab.1 (guanylate cyclase activator 1Ab.1)
- abrab (actin binding Rho activating protein b)
- rho (rhodopsin)
- six7 (SIX homeobox 7)
- hs3st3l (heparan sulfate (glucosamine) 3-O-sulfotransferase 3-like)
- kcnip3b (potassium voltage-gated channel interacting protein 3b)
- scube1 (signal peptide, CUB domain, EGF-like 1)
